# guanine transmembrane transporter activity

Organism: Canis lupus familiaris
Source: Gene Ontology annotations
Aspect: molecular function
Evidence codes: IEA electronic annotation

Enables the transfer of guanine, 2-amino-6-hydroxypurine, from one side of a membrane to the other.

Genes annotated directly (3):
- SLC29A1 (solute carrier family 29 member 1): enables, IEA
- SLC29A2 (solute carrier family 29 member 2): enables, IEA
- SLC29A3 (solute carrier family 29 member 3): enables, IEA

Identifier: GO:0015208
Parent terms: is a purine nucleobase transmembrane transporter activity
